Organism: Schizosaccharomyces pombe
Source: Gene Ontology annotations
Aspect: molecular function
Evidence codes: IBA biological aspect of ancestor

Genes annotated directly: enables, IBA (7):
sec1, vps52, sro7, vps54, syb1, sly1, sec9

GO term: syntaxin binding
Binding to a syntaxin, a SNAP receptor involved in the docking of vesicles.
Identifier: GO:0019905
Parent terms: is a SNARE binding
